MAX (MYC associated transcriptional regulator X)
Homo sapiens, ChEA3 tissue library, lung

Content: genes co-expressed with the factor in samples of this tissue

Co-expressed genes (300):
PF4, CMTM5, RP11-1180F24.1, DAPP1, RGS18, AC007906.1, GRAP2, PIP4P2, CXCR2P1, ALOX12, ACRBP, GFI1B, NFE2, DYTN, MPIG6B, RGS10, ANKRD55, RP3-370M22.8, AKAP19, SNCA, RUFY1, CLEC1B, GP1BA, PPBPP2, MED12L,
RGS6, CABP5, HBQ1, MAP3K7CL, ITGA2B, CPNE5, P2RX1, HEMGN, PVALB, GP6, NAT8B, P2RY12, ENKUR, MARCHF2, SELP, NT5C3A, OST4, LIMS1, MLH3, GNG11, GATA1, CFAP161, TMEM40, PCP2, LYPLAL1,
RP11-578F21.9, KIF2A, MIR1199, AGBL5, NT5M, SNAP23, GNAZ, MINDY1, KIF28P, LY6G6F, TREML1, CAVIN2, ZNF271P, PPBP, METTL21EP, FRMD3, CA2, GLYATL1P1, TMEM91, TUBB1, SVIP, GUCY1B1, TUBA8, GLYATL1P2, PTP4A2P2,
TNNC2, GPR55, SLFN14, TAL1, TMEM140, RSPH14, DNM3, AQP10, RP11-142C4.5, TRIM58, PLEKHA8P1, DDX11L2, THEM5, SMIM5, BANK1, SCGB1C2, MPP1, BEND2, HACD4, PLA2G12A, PTCRA, PRKAR2B, MTFR1L, GMPR, MORC1,
SPX, LAMTOR1, CCT6A3P, CAMTA1, TSPAN33, PF4V1, XK, DDX11L9, AP000705.8, EMC3, SCGB1C1, TMEM185A, RAB37, MFAP3L, GASK1A, LGALS12, STMP1, FKBP1B, CCDC175, TM6SF1, RAB4A, SNN, EFHC2, INKA1, GP9,
LY6G5C, PXT1, SMIM3, TXNL4B, TRAPPC1, ATL1, PGRMC1, GABARAPL2, STON2, MFSD2B, CETP, PIP4K2A, RSU1, MMD, ST3GAL3, DDX11L16, RP11-550F7.1, FAXDC2, GGTA1P, LDLRAP1, SH3BGRL, SH3BGRL2, PRUNE1, LAMP5, SLC18A2,
ITGB3, RP11-142C4.4, GRB14, ZCCHC17, DDX11L1, TLK1, PARVB, RRM2P3, DMTN, CRBN, GSTA6P, ZMYND12, PTPN18, ZNF185, LIPC, RAB11A, ACSBG1, GP5, EGF, PLAAT1, FERMT3, GET1, TRBV7-5, CRYL1, TRIM40,
CTC-435M10.3, SPDYC, MTHFD2L, XPNPEP1, CCT6A2P, AVPR1A, H2AC6, WHAMMP2, ARHGAP6, LY6G6E, MPL, JSRP1, SSX2IP, CNST, LY6G6D, SLC24A3, TSPAN2, DCLRE1A, PDCD10, NRGN, TRPC2, LSM1, VN1R110P, ARL15, DDX11L10,
ASS1P1, CARD19, AL356053.1, H1-6, CDH20, GNG8, PADI4, PDZK1IP1, ZNF438, ELOVL7, OR2B6, NCOA4, SEPTIN5, BIN2, ILK, NMNAT3, EHD3, PGBD4P1, ANKDD1B, LPAR5, MTRF1L, CHRNA2, DUSP22, SCFD2, LSMEM1,
NDUFA5, WBP2, XXBAC-BPG32J3.20, SWI5, CYB5R1, RP11-798K23.5, PTGS1, GNB5, RNF11, TMCC2, TCTA, ARHGAP18, ACCSL, TLR5, GLYATL1, TRAPPC2, TMEM50A, HEXIM2, VAMP7, ESAM, CGRRF1, TPT1P4, DAMA-236L13.19, DIMT1, TBXA2R,
NDUFAF3, ITGB3BP, MLC1, CTSA, NDUFAF4P3, PCYT1B, ARPC1B, RBX1, HTR2A, RPA1, NCBP2L, PSTPIP2, TUBA4A, SLC8A3, MFSD1, TBPL1, PCNP, SCN1B, AC093616.4, GCSAML, SCLT1, RHCE, SEC14L5, CD226, ETFRF1,
LOXHD1, LEPROT, OR2B2, DYNLRB1, PAIP2, DEDD, MIGA2, AC006116.27, TMC3, GPSM3, BBLN, ANK1, UGT2B28, FO538757.2, MTURN, GIPC3, H3P6, TSPAN18, U47924.6, GPX1, MTPN, ZFAND1, PRIMPOL, RIOK3, CAPN11
